Organism: Homo sapiens
Source: DSigDB
Evidence: PubChem bioassay activity

Targets (2):
- EHMT2 (euchromatic histone lysine methyltransferase 2): Potency 15.8489 uM
- PRMT1 (protein arginine methyltransferase 1)

Compound: Esomeprazole magnesium
